cell adhesion receptor activity
Rattus norvegicus, Gene Ontology annotations

The binding by a cell-adhesion protein on the cell surface to an extracellular matrix component, to mediate adhesion of the cell to the external substrate or to another cell and to initiate intracellular signaling. Cell adhesion receptors include integrins and cadherins.

Identifier: GO:0004895
Parent terms: is a signaling receptor activity; is a cell adhesion mediator activity
Aspect: molecular function
Evidence codes: IEA electronic annotation; ISO sequence orthology

Genes annotated directly (3):
- Cd209d (CD209d molecule): enables, ISO
- Itgad (integrin subunit alpha D): contributes to, ISO
- Itgb1 (integrin subunit beta 1): enables, ISO

Genes annotated directly: contributes to, IEA; ISO (6):
- Itga2b (integrin subunit alpha 2b)
- Itgb2 (integrin subunit beta 2)
- Itgax (integrin subunit alpha X)
- Itgal (integrin subunit alpha L)
- Itgam (integrin subunit alpha M)
- Itgb3 (integrin subunit beta 3)
